Organism: Homo sapiens
Source: Enrichr library Virus-Host PPI P-HIPSTer 2020
Set type: human proteins that interact, or are predicted to interact, with a virus or viral protein
Resource: http://phipster.org/

Genes (52):
CFH TPO NFKB1 SELP GRB2 SFN LILRB2 CD55 CSMD2 ARHGEF4 PSMD4 SRPX PFAS CFHR5 BAG3 CD8A SELE VARS1 YWHAG ILK EZR CFHR4 STAT1 YWHAE RAD23B
YWHAQ CSMD3 F13B SUSD4 YWHAZ SEZ6 CD46 SEZ6L CSMD1 UBD YWHAH MSN APOH TARS1 SVEP1 MASP2 STAT3 CASP3 UBC YWHAB FN1 VCAN B2M VCAM1 SRC
FBLN7 LILRB1

Gene list: Vaccinia virus Ankara EEV type 1 membrane protein
